mucopolysaccharidosis II
Mus musculus, Alliance of Genome Resources disease annotations

A mucopolysaccharidosis characterized by a deficiency of the lysosomal enzyme iduronate sulfatase.

Identifier: DOID:12799
Synonyms: deficiency of iduronate-2-sulphatase; Hunter's syndrome; Hunter syndrome; Hunter syndrome, gargoylism; I2S Deficiency; IDS deficiency
Parent terms: is a mucopolysaccharidosis; is a X-Linked Intellectual Developmental Disorders
Evidence codes: IEA electronic annotation; TAS traceable author statement

Associated genes (1):
- Ids (iduronate 2-sulfatase): implicated, TAS (Ids<tm1Dkji>) PMID:22847837; TAS (Ids<tm1Muen>) PMID:12572850; TAS (Ids<tm1Muen>) PMID:16505002; 3 more | implicated via orthology, IEA based on IDS (Hsa), ids (Dre)
